Organism: Homo sapiens
Source: Alliance of Genome Resources disease annotations
Evidence codes: IAGP association of genotype and phenotype

Associated genes (1):
- PIGV (phosphatidylinositol glycan anchor biosynthesis class V): implicated, IAGP PMID:20802478; IAGP

Disease: hyperphosphatasia with impaired intellectual development syndrome 1
A hyperphosphatasia with impaired intellectual development syndrome that has material basis in homozygous or compound heterozygous mutation in the PIGV gene on chromosome 1p36.
Identifier: DOID:0070433
Synonyms: GLYCOSYLPHOSPHATIDYLINOSITOL BIOSYNTHESIS DEFECT 2; GPIBD2; HPMRS1; HYPERPHOSPHATASIA WITH INTELLECTUAL DISABILITY SYNDROME 1; Hyperphosphatasia with Mental Retardation Syndrome 1; Mabry syndrome
Parent terms: is a hyperphosphatasia with impaired intellectual development syndrome; is a Hypertelorism; is a Glycosylphosphatidylinositol Deficiency
